Gene list: column
Species: Homo sapiens
Database: Harmonizome dataset GeneRIF Biological Term Annotations
Set type: biological term
Association: gene-biological term associations from literature-supported statements describing functions of genes
Measurement: association by literature curation

Genes (15):
AQP4, TF, ADAM12, ADA, IGF1, S100A1, FLVCR1, GFRA2, NOS1, IGF2BP3, S100A11, GFRA1, FMR1, POLG, SERPINF1
